Organism: Homo sapiens
Source: miEAA, NPInter precursor

microRNAs (3):
hsa-mir-107 hsa-mir-148b hsa-mir-148a

microRNA set: CTD-3185P2.1
